optic cup morphogenesis involved in camera-type eye development (GO:0002072)
Mus musculus, miEAA, GO Annotations indirect mature

microRNAs (8):
- mmu-miR-3470a
- mmu-miR-344g-3p
- mmu-miR-1962
- mmu-miR-335-3p
- mmu-miR-760-3p
- mmu-miR-129-5p
- mmu-miR-485-5p
- mmu-miR-879-5p
